microRNA set: Larp1
Species: Mus musculus
Database: miEAA, miRTarBase mature

microRNAs (17):
- mmu-miR-106a-5p
- mmu-miR-106b-5p
- mmu-miR-17-5p
- mmu-miR-1894-5p
- mmu-miR-20a-5p
- mmu-miR-20b-5p
- mmu-miR-329-3p
- mmu-miR-344d-3p
- mmu-miR-344e-3p
- mmu-miR-350-3p
- mmu-miR-362-3p
- mmu-miR-410-3p
- mmu-miR-412-5p
- mmu-miR-466f-3p
- mmu-miR-466i-3p
- mmu-miR-532-3p
- mmu-miR-93-5p
